Organism: Mus musculus
Source: Enrichr library MGI Mammalian Phenotype Level 4 2024
Set type: genes associated with a phenotype
Resource: http://www.informatics.jax.org/

Genes (41):
Anxa13, Atxn2, C1qtnf12, Cand1, Chmp2b, Clasp1, Cluh, Cndp2, Dnmbp, Fam53a, Fsd2, Gal, Gp2, Herc6, Ids, Iglon5, Kcnh8, Larp1, Lhcgr, Myoz1, Naa10, Nfe2l2, Nol3, Nucb1, Nwd2,
Pdcd6ip, Phactr1, Pole2, Rnd2, Rpe, Sorl1, Stag1, Thop1, Trappc1, Tspan32, Tusc2, Ubtf, Vamp4, Wdr11, Zfp746, ZNF236

Set: Enlarged Seminal Vesicle MP:0002997
